Organism: Homo sapiens
Source: ChEA3 tissue library, upper GI
Content: genes co-expressed with the factor in samples of this tissue

Co-expressed genes (300):
RP11-93O17.2, SLC2A4, MYOG, FADS3, RP11-290O12.1, RIC8B, ZNF26, MIA2, SYT14, PPARA, AVL9, GCNT4, RP11-179A10.2, SLC3A1, ADAM17, AC006509.7, TTC39C, GPM6A, SRGAP1, SCIN, ME2, PCDHB1, SHOX, ZNF268, PCNX2,
TRIM41, GIGYF1, OSBPL6, PLD5, NR6A1, SDC3, WIPF3, PLEKHA3, OR9Q1, DCD, RIT1, ARID3A, SLC30A7, PCDHGA10, PRCP, MIXL1, ATAD3C, GTF2IP13, ARHGEF26, NTNG1, RP11-617J18.1, RP11-484L7.1, RP5-994D16.11, TPH1, SLC60A2P1,
RP11-229P13.2, GRIN2A, TRABD2A, RP5-928E24.4, RP11-628J14.1, CDIN1, SLC13A5, PTEN, ZNF70, SPATA17, PPM1N, RP11-354K4.1, ZBTB20, SCYL3, WDR43, TTC19, MSR1, TMEM106B, PLA2G4C, SPATA4, RP11-154D6.2, CTD-2299E8.1, LCMT2, RP11-694O4.1, PLCE1,
CCNI2, NABP1, ZNF397, AC000367.1, ZNF280B, SLX4IP, PRRG3, RDH11, EYA1, CACNA1A, USP8, BICC1, SIX3, HMGN1P14, GBP1P1, SENP5, ZNHIT1, KAT7, HS3ST1, HTATSF1P1, KLLN, SULT1A1, RP11-325O24.5, RPSAP48, IREB2,
MMAB, LRTM1, MIMS1, NMD3, HEPACAM, SINHCAFP3, RP11-38O23.4, TULP4, ZNF426, PGBD4, BAP1, SRSF6, CADPS, APOOL, BZW1, CTD-2062F14.2, FGF8, CARD8, RP11-24B13.2, KLHL34, CRB1, GABBR2, MACC1, L2HGDH, UBE2W,
UGT2B11, NPM1P40, ANKRD1, RP13-93L13.2, GMFB, RP11-480O10.2, TTC39B, CPEB1, BMPR1B, AC008810.1, AL135745.1, ADH6, UBXN6, RPS3AP46, NOG, SENP7, ZNF414, NKX3-1, ZNF7, SLITRK2, TMTC3, SOCS2, GSTM3, PARD6B, COX7B,
FAM107A, HS3ST3B1, TNRC6B, GJD2, ESRRB, EEF1A1P31, RIC3, TFDP2, CHMP3, KANK1, PLA2R1, RP11-217O12.1, BTN3A2, FBXL18, GPR35, CDC42SE1, BROX, MAEA, UBE2D4, MAST4, MAFF, B3GAT2, MTA2, IRF2BPL, RNASEH2B,
GDPGP1, HSPA4, YIPF4, CHST12, LMO3, RBM22P2, MIX23, KPNB1, KCNJ3, ZSWIM1, ZNF83, LMOD3, ZNF688, APOBEC3D, RPGRIP1, LYPD4, FOXP1, RP11-334E6.2, ATP5F1A, RP11-22C8.1, MTO1, DPP6, BTBD7P1, CDH6, CA14,
PIAS2, NEUROD2, RP11-358L22.2, FGF12, SPG7, PDK1, TRBVB, PAX5, PSMB9, ZNF100, TIMM50, LRRC69, CAMK2B, USP28, KIAA1210, RP3-455H14.1, FAM124A, ERBB3, RP11-536C10.14, SRGAP2B, RP5-1049N15.2, SHH, AC109486.1, SCAND2P, MTHFD2P1,
ITGAX, PAN3, DPPA4, ASB8, SNRPBP1, HNRNPA1P54, ZNF121, DDX6, RP13-643D4.1, CHDH, RAPGEF4, SEZ6, RPS14P4, MRPL40P1, TNFRSF13C, ZNF557, CPB1, RP11-451G4.2, LIPH, POLR1C, AC004386.4, TMEM144, OR2AH1P, RP11-113I24.1, AC073264.6,
FBXO33, CNNM2, CNTLN, EFR3B, SLITRK4, PCDHA5, RGS16, MTND1P23, RAD54L2, MVP, SLC24A2, CNKSR2, PDGFA, B4GALT1, EIF3KP3, RP11-536C10.3, LLNLF-187D8.1, ZNF302, RPL32P28, SP100, REX1BD, HSPE1P16, EMX2, AC104389.31, LRRK1,
RPS26P8, MMP27, IL5RA, CLASP1, SFI1, BTBD9, PRRT2, EML6, LYZL4, PA2G4P1, TTPAL, CYP4F9P, ADD2, DBN1, HMGB1P32, RNF122, OR4C50P, RP11-456A14.1, OR8H2, PHC3, FBXL17, RNF152, BCDIN3D, SLC25A48, C10orf67

Transcription factor: USF1 (upstream transcription factor 1)
